# strongyloidiasis

Organism: Mus musculus
Source: Rat Genome Database disease ontology annotations
Evidence codes: IDA direct assay; IMP mutant phenotype

A parasitic helminthiasis infectious disease that involves infection of the intestine, lungs, skin and central nervous system with nematode Strongyloides stercoralis.

Genes annotated directly (2):
- Il18 (interleukin 18): treatment, IDA PMID:16129701
- Il5 (interleukin 5): severity, IMP PMID:9824515

Identifier: DOID:10955
Synonyms: anguilluliasis; disseminated strongyloidiasis; infection by strongyloides; strongyloidiases
Parent terms: is a Central Nervous System Helminthiasis; is a Intestinal Helminthiasis; is a Strongylida Infections; is a Parasitic Lung Diseases; is a Parasitic Skin Diseases
